Organism: Danio rerio
Source: FishEnrichr library GO Molecular Function 2018
Set type: genes annotated to a Gene Ontology molecular function

Genes (12):
- cnga1b (cyclic nucleotide gated channel subunit alpha 1b)
- popdc2 (popeye domain cAMP effector 2)
- cnga2a (cyclic nucleotide gated channel subunit alpha 2a)
- cngb3.1 (cyclic nucleotide gated channel subunit beta 3, tandem duplicate 1)
- cngb1a (cyclic nucleotide gated channel subunit beta 1a)
- cnga1a (cyclic nucleotide gated channel subunit alpha 1a)
- sting1 (stimulator of interferon response cGAMP interactor 1)
- popdc3 (popeye domain cAMP effector 3)
- cnga3a (cyclic nucleotide gated channel subunit alpha 3a)
- popdc1 (popeye domain cAMP effector 1)
- LOC103911065
- cnga4 (cyclic nucleotide gated channel subunit alpha 4)

Gene set: cyclic nucleotide binding (GO:0030551)
